Organism: Rattus norvegicus
Source: Rat Genome Database disease ontology annotations
Evidence codes: ISO sequence orthology

Genes annotated directly (1):
- Cd40lg (CD40 ligand): ISO from ClinVar PMID:10366125

Disease: X-linked hyper IgM syndrome
A hyper IgM syndrome that is characterized by neutropenia and a high rate of gastrointestinal and central nervous system infections and that has material basis in a mutation in the CD40LG gene on chromosome Xq26.3.
Identifier: DOID:6620
Synonyms: hyper-IgM immunodeficiency syndrome type 1; hyper-IgM syndrome 1; hyper-IgM syndrome type 1; hyperimmunoglobulin M syndrome; immunodeficiency with hyper IgM type 1
Parent terms: is a X-linked recessive disease; is a hyper IgM syndrome
